Organism: Homo sapiens
Source: Alliance of Genome Resources disease annotations
Evidence codes: IAGP association of genotype and phenotype; IDA direct assay; IEA electronic annotation; IEP expression pattern; IMP mutant phenotype

Associated genes (17):
- F8: implicated, IAGP PMID:16786531; IMP PMID:10468616; IAGP PMID:10612839; 1 more | implicated via orthology, IEA based on F8 (Mmu), F8 (Rno), f8 (Dre)
- PLAT (plasminogen activator, tissue type): implicated, IDA PMID:1419807
- C5 (complement C5): marker, IEP PMID:6912882
- HLA-DQA1 (major histocompatibility complex, class II, DQ alpha 1): implicated, IAGP PMID:9157572
- IL10 (interleukin 10): implicated, IAGP PMID:20082647
- TGFB1 (transforming growth factor beta 1): implicated, IAGP PMID:25930091
- MCFD2: implicated, IAGP PMID:17610559; IAGP
- CFB (complement factor B): marker, IEP PMID:6912882
- LMAN1 (lectin, mannose binding 1): implicated, IAGP
- F2 (coagulation factor II, thrombin): implicated, IDA PMID:26635073
- C3 (complement C3): marker, IEP PMID:6912882
- IFNG (interferon gamma): implicated, IAGP PMID:25930091
- MTHFR (methylenetetrahydrofolate reductase): implicated, IAGP PMID:22411997
- CFP (complement factor properdin): marker, IEP PMID:6912882
- FCGR2A (Fc gamma receptor IIa): implicated, IAGP PMID:24916518
- TFPI (tissue factor pathway inhibitor): implicated, IMP PMID:24263002; IDA PMID:24687919
- HMOX1 (heme oxygenase 1): implicated, IAGP PMID:23716558

Shown not to apply (1):
- MTHFR : not implicated, IAGP PMID:22411997

Further genes annotated to more specific terms (1):
IFNL4

Disease: factor VIII deficiency
A hemophilia that has material basis in Factor VIII deficiency, which results in the formation of fibrin deficient clots which makes coagulation much more prolonged.
Identifier: DOID:12134
Synonyms: classic hemophilia; classic hemophilia A; classic hemophilias; congenital factor 8 deficiency; congenital factor VIII deficiency; congenital factor VIII disorder
Parent terms: is a hemophilia; is a X-linked recessive disease; is a hemorrhagic disease; is a Inherited Blood Coagulation Disease; is a Coagulation Protein Disorders
Child terms with annotated genes: autosomal hemophilia A (2)
